NuRD complex
Mus musculus, Gene Ontology annotations

An approximately 2 MDa multi-subunit complex that exhibits ATP-dependent chromatin remodeling activity in addition to histone deacetylase (HDAC) activity, and has been shown to establish transcriptional repression of a number of target genes in vertebrates, invertebrates and fungi. Amongst its subunits, the NuRD complex contains histone deacetylases, histone binding proteins and Mi-2-like proteins.

Identifier: GO:0016581
Synonyms: NRD complex; nucleosome remodeling and histone deacetylation complex
Parent terms: is a histone deacetylase complex; is a transcription regulator complex; is a CHD-type complex
Aspect: cellular component
Evidence codes: IBA biological aspect of ancestor; IDA direct assay; IEA electronic annotation; IPI physical interaction; ISO sequence orthology; ISS sequence or structural similarity; NAS non-traceable author statement

Genes annotated directly (17):
- Cdk2ap1 (cyclin dependent kinase 2 associated protein 1): part of, ISO
- Cdk2ap2 (cyclin dependent kinase 2 associated protein 2): part of, ISS; ISO
- Chd3 (chromodomain helicase DNA binding protein 3): part of, IDA PMID:10204490; NAS PMID:16428440; IBA; IEA; 1 more
- Chd4 (chromodomain helicase DNA binding protein 4): part of, NAS PMID:16428440; IDA PMID:22075476; IBA; IEA; 1 more
- Chd5 (chromodomain helicase DNA binding protein 5): part of, IDA PMID:21931736; IBA; IEA
- Gatad2a (GATA zinc finger domain containing 2A): part of, NAS PMID:16428440; ISS; IBA; ISO
- Gatad2b (GATA zinc finger domain containing 2B): part of, NAS PMID:16428440; ISS; IBA; IEA; 1 more
- Hdac1 (histone deacetylase 1): part of, IDA PMID:11836251; IPI with Mta2 PMID:14645126; NAS PMID:16428440; IPI with Mta1 PMID:16462733; 6 more
- Hdac2 (histone deacetylase 2): part of, NAS PMID:16428440; ISS; IBA; ISO
- Mbd2 (methyl-CpG binding domain protein 2): part of, NAS PMID:16428440; ISS; IBA; IEA; 1 more
- Mbd3 (methyl-CpG binding domain protein 3): part of, NAS PMID:16428440; IPI with Hdac1 PMID:16462733; IPI with Mta1 PMID:16462733; IPI with Mta2 PMID:16462733; 3 more
- Mta1 (metastasis associated 1): part of, NAS PMID:16428440; IPI with Hdac1 PMID:16462733; IPI with Mta2 PMID:16462733; IPI with Mbd3 PMID:16462733; 2 more
- Mta2 (metastasis-associated gene family, member 2): part of, IDA PMID:14645126; NAS PMID:16428440; IPI with Hdac1 PMID:16462733; IPI with Mta1 PMID:16462733; 4 more
- Mta3 (metastasis associated 3): part of, NAS PMID:16428440; ISS; IBA; ISO
- Rbbp4 (retinoblastoma binding protein 4, chromatin remodeling factor): part of, IDA PMID:14645126; NAS PMID:16428440; IBA; IEA; 1 more
- Rbbp7 (retinoblastoma binding protein 7, chromatin remodeling factor): part of, IDA PMID:14645126; NAS PMID:16428440; ISS; IBA; 2 more
- Sall1 (spalt like transcription factor 1): part of, IDA PMID:11836251
